Nodal rhythm disorder
Homo sapiens, DisGeNET, all sources

UMLS: C0264893
Class: Disease or Syndrome

Score 0.3 or more (11):
- SCN3B (sodium voltage-gated channel beta subunit 3)
- CACNA2D1 (calcium voltage-gated channel auxiliary subunit alpha2delta 1)
- CACNB2 (calcium voltage-gated channel auxiliary subunit beta 2)
- KCND3 (potassium voltage-gated channel subfamily D member 3)
- KCNJ8 (potassium inwardly rectifying channel subfamily J member 8)
- PKP2 (plakophilin 2)
- SCN1B (sodium voltage-gated channel beta subunit 1)
- SCN2B (sodium voltage-gated channel beta subunit 2)
- SCN10A (sodium voltage-gated channel alpha subunit 10)
- HCN4 (hyperpolarization activated cyclic nucleotide gated potassium channel 4)
- GPD1L (glycerol-3-phosphate dehydrogenase 1 like)

Score 0.1 to 0.3 (1):
- SCN5A (sodium voltage-gated channel alpha subunit 5)
